# Crigler Najjar syndrome, type 1

Organism: Homo sapiens
Source: Enrichr library DisGeNET
Set type: genes associated with a disease
Resource: https://www.disgenet.org

Genes (15):
UGT1A1, UGGT1, ALB, UGT1A9, UGT1A, F7, UGT1A5, UGT1A4, UGT1A8, UGT1A10, SLC35A2, UGT1A3, UGT1A7, UGT1A6, SGCG
